primitive ventricle endocardial lining
Mus musculus, Alliance of Genome Resources curated wild-type expression

Identifier: EMAPA:16697
Parent terms: is a endocardial lining; part of primitive ventricle
Aspect: anatomical structure

Genes expressed here (49):
- Nrg2 (neuregulin 2): (TS15, RNA in situ) PMID:9168115
- Cdh1 (cadherin 1): (TS16, immunohistochemistry) PMID:21922637
- Itga6 (integrin alpha 6): (TS15, immunohistochemistry) PMID:9019241
- Map3k3 (mitogen-activated protein kinase kinase kinase 3): (TS17, immunohistochemistry) PMID:19008476; (TS15, immunohistochemistry) PMID:19008476
- Mir503hg (Mir503, Mir351, and Mir322 host gene): (TS17, RNA in situ) PMID:36929003; (TS15, RNA in situ) PMID:36929003
- Mef2c (myocyte enhancer factor 2C): (TS17, immunohistochemistry) PMID:23468913
- Cdh2 (cadherin 2): (TS16, immunohistochemistry) PMID:21922637
- Kdr (kinase insert domain protein receptor): (TS15, immunohistochemistry) PMID:20816797; (TS15, RNA in situ) PMID:20816797
- Fn1 (fibronectin 1): (TS17, RNA in situ) PMID:26845241; (TS17, RNA in situ) PMID:12663486
- Hand2 (heart and neural crest derivatives expressed 2): (TS15, RNA in situ) PMID:10393122
- Tbx20 (T-box 20): (TS17, RNA in situ) PMID:10940636
- Has2 (hyaluronan synthase 2): (TS15, RNA in situ) PMID:10930438
- Chd4 (chromodomain helicase DNA binding protein 4): (TS15, immunohistochemistry) PMID:27166947
- Ets1 (Ets proto-oncogene 1, transcription factor): (TS15, RNA in situ) PMID:19942620
- Runx1 (runt related transcription factor 1): (TS17, immunohistochemistry) PMID:27389484
- Vcan (versican): (TS15, RNA in situ) PMID:10930438
- Epha4 (Eph receptor A4): (TS15, RNA in situ) PMID:11403717
- Npr3 (natriuretic peptide receptor 3): (TS17, knock-in reporter) PMID:27056912; (TS17, RNA in situ) PMID:27056912; 2 more
- Gata2 (GATA binding protein 2): (TS17, knock-in reporter) PMID:17395646
- Bmx (BMX non-receptor tyrosine kinase): (TS17, RNA in situ) PMID:9323053
- Jarid2 (jumonji and AT-rich interaction domain containing 2): (TS15, RNA in situ) PMID:20549724
- Irx5 (Iroquois homeobox 5): (TS15, RNA in situ) PMID:10926765
- Nos3 (nitric oxide synthase 3, endothelial cell): (TS17, immunohistochemistry) PMID:21633169
- Cemip2 (cell migration inducing hyaluronidase 2): (TS15, RNA in situ) PMID:21896629
- Erg (ETS transcription factor): (TS15, immunohistochemistry) PMID:21060730; (TS15, immunohistochemistry) PMID:20030844
- Ptprm (protein tyrosine phosphatase receptor type M): (TS15, knock-in reporter) PMID:12895029
- Tmsb4x (thymosin, beta 4, X chromosome): (TS16, RNA in situ) PMID:14516662
- Gja4 (gap junction protein, alpha 4): (TS17, RNA in situ) PMID:9285645; (TS17, immunohistochemistry) PMID:9285645; 1 more
- Mest (mesoderm specific transcript): (TS17, RNA in situ) PMID:12242721
- Jag1 (jagged 1): (TS17, RNA in situ) PMID:10556292
- Tgfb1 (transforming growth factor, beta 1): (TS17, RNA in situ) PMID:7687212
- H19 (H19, imprinted maternally expressed transcript): (TS17, RNA in situ) PMID:31678627
- Edn1 (endothelin 1): (TS15, RNA in situ) PMID:9449664
- Notch1 (notch 1): (TS15, immunohistochemistry) PMID:23314057; (TS15, immunohistochemistry) PMID:17685488; 2 more
- Nrg1 (neuregulin 1): (TS17, knock-in reporter) PMID:7477375; (TS15, RNA in situ) PMID:14648841
- Mib1 (MIB E3 ubiquitin protein ligase 1): (TS15, RNA in situ) PMID:23314057
- Nfatc1 (nuclear factor of activated T cells, cytoplasmic, calcineurin dependent 1): (TS17, immunohistochemistry) PMID:9515964
- Epha7 (Eph receptor A7): (TS15, RNA in situ) PMID:11403717
- Dll4 (delta like canonical Notch ligand 4): (TS15, immunohistochemistry) PMID:23314057
- Slc8a1 (solute carrier family 8 (sodium/calcium exchanger), member 1): (TS15, immunohistochemistry) PMID:11458386
- Hapln1 (hyaluronan and proteoglycan link protein 1): (TS15, immunohistochemistry) PMID:17822691; (TS17, RNA in situ) PMID:23468913
- Notch2 (notch 2): (TS15, RNA in situ) PMID:23314057
- Pecam1 (platelet/endothelial cell adhesion molecule 1): (TS16, immunohistochemistry) PMID:8980224; (TS15, immunohistochemistry) PMID:7583004; 6 more
- Or52e19b (olfactory receptor family 52 subfamily E member 19B): (TS17, immunohistochemistry) PMID:26116001; (TS15, immunohistochemistry) PMID:26116001
- Irx6 (Iroquois homeobox 6): (TS17, RNA in situ) PMID:11335133
- Aplnr (apelin receptor): (TS15, RNA in situ) PMID:10473142
- Hey2 (hairy/enhancer-of-split related with YRPW motif 2): (TS15, RNA in situ) PMID:11784028
- Foxc2 (forkhead box C2): (TS15, RNA in situ) PMID:10479458
- Cdh5 (cadherin 5): (TS15, immunohistochemistry) PMID:20030844
